Disease: mismatch repair cancer syndrome 2
Species: Homo sapiens
Database: GenCC gene-disease validity submissions
Identifier: MONDO:0030840

Genes (1):
- MSH2 (mutS homolog 2): strong (autosomal recessive, Labcorp Genetics (formerly Invitae)) PMID:15849733 PMID:24362816; definitive (autosomal recessive, G2P) PMID:11809679 PMID:26318770
